RAD21 (RAD21 cohesin complex component) (part 14 of 14)
Homo sapiens, GTRD 20.06

Method: at least one ChIP-seq meta-cluster of the factor in the promoter, -1000 to +100 bp from the transcription start site

Bound genes, continued:
ATP2B4, AP003064.1, NRROS, HHIP-AS1, FUT6, PACSIN2, CCR2, Z92544.2, TRBV6-8, AC005329.2, ENSG00000243810, ZNF66, RNA5SP250, BEND2, ENSG00000237609, CDK4, LOC105371856, COQ8A, RPL31P25, AP005432.2, PITPNM3, ENSG00000255361, AL355112.1, ENSG00000176343, AC018541.1,
AC104316.2, FBXL7, AGAP2, MIR567, ENSG00000278965, CCN1, KLK11, DENND4B, ENSG00000224869, HSPB1, LINC02893, OR51S1, ARHGEF16, AC010422.2, KRT18P58, RINT1, AL117332.1, EID2, ZNF704, POLR2I, LOC105379230, LINC00424, CSPP1, ENSG00000237193, SYDE2,
ZC3H14, NPHP1, ENSG00000234274, NUP43, TTC29, LINC02099, MRPL39, MIR193A, ZFAT, ABCA1, KLK13, SLC35B2, LOC105371083, HSPA2, ZNF45, VWA3B, MXRA5, ARF1, SLC2A1, MCM3AP, PAGR1, INSIG2, AC018695.2, ABHD14A, KLF11,
GRIK2, ENSG00000256742, PRMT6, MIR3199-2, DEFB1, AC002064.1, CFAP70, ENSG00000247735, RUBCN, INHA, DEFB129, FBXO11, CXCL6, AC027277.1, GATA2, RNU6-833P, ENSG00000278180, CAMTA1, ENSG00000270321, AC243571.2, SLC7A9, SFMBT1, ENSG00000276413, ENSG00000253945, CNTNAP3,
ENSG00000228657, DDX39BP2, RPL9P28, RALBP1P1, NAXE, RGS7, CENPM, FUS, PDE4C, RPLP1P10, MROH7-TTC4, ATF6, CYFIP1, POU6F2-AS1, SMC2, TM2D1, UBAC1, TPPP, ENSG00000253555, RN7SL495P, HBAP1, HTR7, LOC105371430, ENSG00000270335, LIN7B,
SLC1A4, ENSG00000240291, TUBA1B, SCART1, ENSG00000188223, FSBP, ENSG00000233058, ATAD2B, MIR548X2, TIPE3, MIR1910, ENSG00000260927, AL731577.1, GSDMC, RPL39P16, TXNRD3NB, NTRK2, ENSG00000230457, PLIN3, AC087071.2, FKBP4, RPL36P20, GAPDHP16, ENSG00000235240, RAB9BP1,
LY86, MGST1, H2AC25, AL137798.1, SCLY, AC034229.1, RTP4, AC090826.2, RPL30, GAA, AL161668.1, ZSCAN1, RNF43, CABP7-DT, HNRNPD, AC105105.3, APCS, ARHGAP42-AS1, AC109597.2, RNA5SP94, NQO1-DT, TMEM79, LOC100421116, EIF3KP1, TERF2,
MECR, RPS20P6, HEXA-AS1, CORO6, RSPH3, NME3, ENSG00000236073, ENSG00000166848, ENSG00000218175, DTX4, AC023632.6, UCN, TBCD, ENSG00000268173, IVL, ENSG00000267778, USP32, TIGAR, HCG22, NCLN, WHRN, ULK2, KCNJ5, INA, SGO1,
LOC107986448, RPS6KA5, CASC18, AC016831.5, UPF1, RNF183, MICA, HEATR4, PCNX1, COL25A1-DT, ENSG00000252870, C18orf63, BLTP1, EEF1A1P25, GIPC2, MT-TM, LOC105374524, DENND4A, AL162426.1, ENSG00000271318, TMEM33, NUMA1, ERBB2, REV3L, DBI,
PRMT1, OAF, SMYD2, APOBEC3H, WDR18, B3GALNT1, AC007036.1, ENSG00000250106, GLMP, CTSS, CCL11, UBE2S, OBP2B, LOC105377543, TLCD2, KANK1, CDKN1C, ENSG00000215311, GAS1RR, EGLN2, ATP13A3, WNT9B, KIR3DL3, ENSG00000215368, AC005920.4,
ZFP36L1, AC108863.2, GCOM1, GSTA5, LOC286177, ENSG00000243243, APOLD1, LINC02518, NOTCH2NLA, ENSG00000223721, SLC25A14, A4GALT, INTS13, RPS15AP11, RNU6-877P, ADORA2B, MAP7, DORIP1, SRGN, PEDS1-UBE2V1, BCRP4, SERBP1, MEI1, KRT78, RPS4Y1,
ENSG00000186152, ENSG00000268230, SCN5A, AK5, RNU6-544P, GIMAP2, DENND2D, AC034206.1, GPS1, ENSG00000224121, FAM234B, LOC100131496, AC007652.1, LRRC43, ENSG00000230309, DUOX2, SNORA1B, ENSG00000173810, UBN2, SNHG29, MTNR1A, VEZF1, CPSF1, CIB4, KLC3,
AC017076.1, ENSG00000239783, LINC03070, SPO11, MAFG, ALOX5, ZBED3-AS1, ADORA3, RNU6-725P, AL008733.1, PPIEL, RHBDF2, STRADB, ZNF671, RILPL1, AC129510.1, TBC1D32, C6orf118, UBE2V2, LOC124905176, LOC124900202, AL049651.2, AP005264.4, SPATA1, AC015813.4,
CFAP58-DT, ENSG00000232104, NCAPD2, B2M, AC011726.3, NALCN, ENSG00000103472, AL160163.1, ENSG00000230400, ENSG00000279474, RARS1, CILP, RPL13AP26, TRBJ2-6, AL390786.1, CAT, AL365330.1, AC139712.3, LINC01833, ENSG00000278953, MATN4, ENSG00000279161, ZNF385D, NTAN1P3, ENSG00000171570,
PHF14, ENSG00000259720, RPS14P6, LSM7, GIMAP6, STX4, SH3TC2, ENSG00000272192, ENSG00000237557, CCDC162P, OR7E24, SEPTIN7P12, ENSG00000249973, RPL21P112, CREB3L2, RFC5, CFAP161, SLTM, ELOA2, ITGAV, STARD10, ENSG00000267561, ZNF429, GSDMD, KRTDAP,
COIL, RN7SL89P, RABGEF1P1, NUS1, WDR4, ITLN1, KIF1A, PSMD4, AC121764.1, AL354892.1, UFSP2, SPATA31G1, ENSG00000283123, KRT83, LOC124900534, LPCAT1, DIABLO, CBX2, AL390774.2, INO80, UBE2V1, TMPRSS12, NAA10, CTSK, MIR4272,
RNU6-1031P, BLID, ODC1, MYOCD, AC011005.4, SNORD25, SLITRK2, RCAN1, SRRM4-AS1, ENSG00000280110, AC006449.2, AC009522.1, CD163, ENSG00000219986, ENSG00000256379, SRP68, DAB2, MIR4324, VCF2, ZNF34, C2, ENSG00000224040, ENSG00000229119, BRD7P1, ZGLP1,
MIR584, PIGN, HS6ST1, GOLPH3, SLC17A7, MACC1, TBC1D28, TEX50, ENSG00000255292, RPL23AP5, RNU1-2, ENSG00000200198, KCNN4, AC087276.2, RN7SL685P, CCDC88A, TMEM256P2, DDX56, AL049874.3, NUDT19P4, FSCN1, JADE3, LIMK2, ANKRD13A, RGPD3,
SEMA3E, ENSG00000261611, ENSG00000231376, ENSG00000278944, AAK1, AC016687.2, C1orf167, ZNF101, AC090772.2, TENT5C, LINC01300, TOX2, LRRC75A, ENSG00000228432, M1AP, ENSG00000260714, TRAPPC6A, RNU6-714P, LINC01964, ENSG00000278234, MUC21, ELMOD1, WDR45, ELOBP4, IRF7,
DDHD2, CDADC1, MIR5087, EREG, WDR89, RBM10, SEPTIN2, S100Z, NICOL1, AL353796.1, ACSL6-AS1, LINC02525, ENSG00000262920, USP11, ENSG00000249565, ENSG00000162685, ENSG00000238266, HMGN1P15, ALK, RPS27AP6, ZNF441, LOC101927588, MYO1A, RNF41, ENSG00000212572,
TBC1D29P, RYR3, TCF12, H2AC8, TEKT2, SMIM29, GGT7, ZNF418, PSME2P4, SNAP91, SORBS2-AS1, GSE1-AS1, AP000487.2, SDE2, IFT140, COX18, DTD1, ENSG00000230828, CCDC144A, PDCD10, RASSF9, FAM81B, FAM199X, TTN, KCTD2,
ENSG00000159712, CIBAR1P2, LINC03146, SNED1, AC129510.2, SCARF2, SMIM45, AC005972.1, ZNF837, VBP1, LINC00642, ARHGAP29-AS1, SLC16A7, ENSG00000271129, ADAM15, UNC5D, ENSG00000232999, GSTT4, ENSG00000231565, AC108156.1, CDC42, ENSG00000225358, RPL27AP6, TWF1, WFDC10A,
CCDC47, PRKAG2-AS2, LINC01567, SDR42E1, ENSG00000269954, TP53I3, RFTN1, ENSG00000233124, KCNH2, CT75, BARX1, GNMT, SLC16A1, LOC100419562, LMBRD1, MYO15A, AC124319.2, GRAMD4, PRR14L, RN7SL377P, SLCO5A1, RN7SL597P, SLC9A7, KLHDC7A, ANKRD11-DT,
ENSG00000226004, TIMM17A, ENSG00000270673, VN1R2, PPM1G, LINC02961, LOC101927661, ENSG00000223419, MIR106AHG, AC135012.1, MAGEA11, AGGF1P7, AC063919.1, BFSP2, MED28P5, PAG1, ZNF706, ANGPTL4, ADRA2A, MYB, MIR6780A, TANGO6, SRPK2, MTHFD2P3, IL17D,
CRYGEP, SKA1, ENSG00000250921, TLE2, AP001020.3, P4HTM, HOXC6, NR4A3, ENSG00000259867, ODAD1, ENSG00000213997, AC006357.1, ARHGEF2, CASC3, ENSG00000266188, KRABD2, RNU1-100P, MIR4308, ENSG00000228835, LOC100129434, BNIP1, ENSG00000279469, LINC02445, GEMIN5, ADAT3,
RPF2, KAT2B, ASAH2, CYRIB, AC010196.1, ENSG00000229256, CEP104, FAM78A, LAT, MSANTD3-TMEFF1, SEC61B, CD209, HOXB13, ENSG00000257648, MIR5707, PDE7B-AS1, ENSG00000253224, AL162713.1, ARHGEF39, ARHGAP9, ENSG00000254131, VIP, SOX9, LTN1, LEF1,
ENSG00000261831, CNOT4P1, RN7SKP54, ENSG00000235944, SKOR1, SNAPC4, PROC, MIR5092, FRG1CP, ENSG00000253785, AP000347.2, HEY1, AC011473.3, CLN8, ARK2N, AC063979.2, CRTAP, GLRX, FAUP4, RN7SL749P, LOC105377858, C2orf80, TRBV6-3, PCDHB1-AS1, ENSG00000252296,
NCOA5LP, ENSG00000236190, THRA, IRGM, AC106037.3, LOC100419859, CDCA7, GKN2, BTF3L4, ANKRD7, RNA5SP429, ENSG00000251838, GPHRA, AC107072.1, RNU6-1264P, AC128709.3, ATP4A, ENSG00000230866, SMIM14, ZNF433, ENSG00000270685, ENSG00000227702, ENSG00000279030, KLF17, MARCHF2,
CRTAM, ENSG00000213368, MACROH2A1, ENSG00000219491, OR7E35P, UGT2A3, DYM-AS1, HECW2, AL121790.2, MC3R, RPL23AP82, AC107021.1, CFAP157, RCN1, AL008628.1, ARMC9, AHNAK2, ENSG00000245750, AL121760.1, GBP4, H3P13, LRRC8B, ENSG00000229334, ABCC11, TLE1-DT,
LSR, ABCG2, EVA1CP5, ENSG00000203804, LOC101929305, ENSG00000267185, RNU6-1232P, ENSG00000225870, CDH13, ARHGEF7-AS2, ENSG00000279453, SLC2A12, AC000403.1, LNP1, RALGAPA1P1, SPON1, MIR3661, DDX49, H2BC11, PMS1, ASAP1, ZNF219, DTNA, GAGE13, DUSP6,
SAMMSON, TOP6BL, AC103724.3, ACSS3, TMEM184A, CDCP2, AC009955.2, CCDC86, RPL34P12, SNRPA1-DT, ANKHD1-DT, C18orf32, JUN, ENSG00000258230, CAPN2, LOC101927702, ELFN2, ENSG00000267261, NOC4L, KLHL3, TANC2, ENSG00000224987, RN7SL176P, METAP1, ENSG00000233111,
RAB3C, OTOA, MAGEB2, ENSG00000204529, AC018697.1, METTL2A, LINC01097, ACTR3, LINC02791, ENSG00000250666, MIR3120, ENSG00000226693, SMAD6, FTL, RPL10P13, SCARNA11, PLK2, ENSG00000282381, AC009806.1, ENSG00000217094, SPMIP4, UBE3C, NAIPP3, AC068790.7, HMCN2,
TPH2, NOX5, IRAK1, IGHVIII-25-1, ENSG00000236505, ENSG00000280607, TMED7, GATA4, CMTM2, TFG, POMGNT1, COX5B, TET2, RPS15AP23, ENSG00000258493, SUZ12, SP110, MIR320C1, PNPT1, ENSG00000223509, AC106744.1, CCDC42, CTBS, AC087164.1, ENSG00000234758,
ENSG00000280449, ENSG00000122043, LOC101929657, CEBPB-AS1, RNU6-239P, ENSG00000257252, ENSG00000223513, ENSG00000219757, ENSG00000232912, ENSG00000274328, KLHL42, MTATP6P26, ZNF32, RNU6-567P, ENSG00000233545, ENSG00000257126, CROCCP1, RPS6KA2, LINC02223, IGKC, TMEM132B, AC119677.1, HCCS-DT, REPIN1-AS1, SET,
ENSG00000225779, LRRC32, RNU6-1035P, ENSG00000225642, ENSG00000255397, MIR3202-2, TRIM67, TMEM70, ENSG00000223006, BCL7B, POLR3C, RPS18, CSTF3, LSM1, MIR302CHG, GPD2, ENSG00000213443, ENSG00000259531, COL6A3, FBXW4P1, ADH5, ENSG00000231150, HEATR5A, AP1S3, RNU1-5P,
UMAD1, PPIAP63, LINC01036, SIRAL2, AC017015.2, H2BC2P, ENSG00000265316, HINT3, XRCC4, ENSG00000225672, VXN, C10orf90, APOC1, ENSG00000267750, ENSG00000242686, RNU6-733P, ZNF213-AS1, UBA5, TPST2, LRRC4C, AL358472.3, CACTIN, AC026356.2, ARHGAP28, POLD2,
ENSG00000261332, CNOT6L, METTL15, CSF1, MTDH, RN7SL468P, ATAD3C, AC020922.4, LINC01907, TBILA, LINC02288, ENSG00000256646, MIR3681, AC005005.3, AC126773.6, ENSG00000240520, PLEKHG2, RCE1, CASP14, ENSG00000279336, SAGE1, GPHA2, EIF4H, ENSG00000264458, LOC101928253,
OTC, SIRT7, ENSG00000218029, ENSG00000248958, ENSG00000234076, TRAV3, AC004233.1, ENSG00000267716, ENSG00000277444, COPRS, ST3GAL1, VMA21, LY6D, ACSS1, AL133215.1, RN7SL757P, OR1AB1P, RPSAP27, AC097641.2, AL590867.1, CENPC, IRF2, AL158211.2, LINC02723, ENSG00000275386,
KHDC3L, MIA2-AS1, NEPRO-AS1, UNC80, COX4I1P2, LOC100131465, TRIM47, ENSG00000224616, NANS, ENSG00000230091, QTRT1, ENSG00000231703, NAA25, CSNK2A2, PTGS1, RN7SL453P, RBM34, SLC10A2, KLHL25P1, CDH17, ZNF232-AS1, TNRC18, SOX9-AS1, RAPGEF6, LINC01339,
ENSG00000268157, ENSG00000258982, ZNF836, CNTNAP5-DT, MYCBP2-AS1, RPS3AP20, CXCL2, SUGT1P3, STK40, DPP3, AC016717.2, STX18-AS1, LOC105370455, OR4G3P, TMEM222, CLDND2, LDHA, ENSG00000249360, MBD3, ENSG00000214264, ENSG00000270441, ENSG00000281325, ENSG00000259579, ENSG00000263884, PLEKHA8,
ENSG00000283430, ENSG00000273957, CBY1P1, LXN, ZRANB1, DIRAS1, LOC124901355, NT5DC1P2, TCEAL9, FBXO39, LINC02304, IGF2, RLIMP3, LOC101929494, SPON2, RPS18P14, KRT18P52, RINL, MIR101-2, AC087565.2, DPYSL2, DIP2B, EEF1A2, NAPG, LOC100288510,
AC008494.3, ENSG00000271500, AC087392.5, IGKV6D-41, EXOSC5, AL117348.1, RN7SL222P, ADAMTSL2, ITPRIPL1, ENSG00000258552, ADGRL2, FRRS1L, FP565171.1, LRRC34, ENSG00000265982, PCDHGC4, RPS28, NICN1, WDR72, ARL2BPP5, ENSG00000225806, SLC30A6, ENSG00000228398, PMVK, LRWD1,
GP2, RSPH14, RNU6-998P, ENSG00000254593, MIR6508, ENSG00000251605, ENSG00000242097, ENSG00000249410, SLC16A14, TPGS2, AC068675.1, AL157359.1, COPZ2, AC012306.2, RN7SL479P, PPT2, MMP17, AL078604.2, AP005482.2, LINC00921, MFAP4, CRTC3, ENSG00000259164, LOC124900284, ENSG00000251304,
H4C16, FAM43A, TEX55, ENSG00000259621, MIR27A, ENSG00000265428, ENSG00000270754, DHX58, DTX3L, CAD, ENSG00000267153, GPR183, RNA5SP444, SNHG4, LOC124902477, RASSF4, ENSG00000229976, RNA5SP270, RSPH4A, SLC5A3, SPSB4, CCL22, SEMA5A, HMGCLL1, SETD1B,
CENPA, AF015720.1, ENSG00000179141, ENSG00000244730, MINDY4B, SWSAP1, LOC124900432, AC096564.2, ENSG00000270024, MT-TI, RNU6-1069P, ENSG00000218300, AC017104.1, LINC00654, WNK3, ENSG00000225046, AC026124.2, TMEM147, RN7SL234P, RPL36P6, AKR1E2, BARX2, MPST, TMEM191C, FN1,
MRFAP1, TYMSP2, LRGUK, UPK2, GPR180, ENSG00000225808, ZNF528-AS1, AP002478.2, CENPN, VPS16, RREB1, CHRDL2, AP000879.2, IGHV3-64, AK4, ENSG00000259477, RGPD2, KLHL31, DMRT3, CBARP, DENND1A, LOC100130801, MYO1B, PRPF3, FAM241A,
AA06, CHUK, ENSG00000279173, ENSG00000267265, CDH8-AS1, ENSG00000270997, SNAP25, PIM3, NFE2L1-DT, DOT1L, SETSIP, AL592464.1, NOTCH2, RMST, DSCAM, RTN4R, PGAM1P6, RNU6-316P, AGPS, ENSG00000227945, FAF2, COA3, AL121892.1, ENSG00000232218, LINC02260,
AKR1C3, PIK3CD-AS2, VSTM4, KRTAP5-8, ARHGEF6, ENSG00000253234, DHX38, ENSG00000227413, BCL2L12, STEAP3, POLA1, AC087286.4, LINC03043, CACNA1H, DIS3L2, IL17RC, ENSG00000253549, PYROXD2, ENSG00000228169, GBA2, ENSG00000213601, GAS5, AC010425.1, ENSG00000282933, AC003043.1,
LOC105374768, NOL8P1, ENSG00000226875, NDUFS3, AL591030.1, LINC02179, ST8SIA4, AC138360.1, CACNA1F, ANP32AP1, RN7SL201P, KRT23, KIAA1210, DPF3, C6orf141, KRT16, ENSG00000253917, PYGB, AC092810.3, ENSG00000249216, AC090589.2, RN7SKP169, ENSG00000279806, BTK, ENSG00000282940,
TRIM74, GCLM, RN7SL837P, GRIK1, DDA1, CCDC121, AL359649.1, POPDC2, MIR5094, ZMYM4, RPL24P8, AC069234.4, LINC02324, ENSG00000260488, EMILIN1, FADS1, ENSG00000258595, ENSG00000271918, ENSG00000255730, KMT2A, GAS7, LINC01538, ENSG00000254054, DICER1-AS1, TDO2,
RC3H1-DT, SLC41A2, TACR1-AS1, FTH1P22, ENSG00000253312, GPR15LG, CAMK1D, CBX4, VLDLR-AS1, RN7SL470P, AC073342.2, SNX3P1Y, LINC00506, ENSG00000280069, ENSG00000226549, AC005394.1, ENSG00000261832, ITGB1-DT, EIF1AXP2, GPR142, PCDHA8, ENSG00000218617, Z82214.1, APOBEC3B-AS1, SYBU,
PRKRIP1, GDAP2, ENSG00000183586, ENSG00000223745, AC027243.1, EOLA2, RPL21P42, TMPO, AJ003147.1, ENSG00000267452, IKBIP, CCR5AS, MIR561, AF240627.1, GOLGA7, NAALAD2, TUB, ENSG00000276229, AC007601.2, FAM240C, ENSG00000204121, AC106820.4, AC008569.1, ENSG00000266522, C8orf76,
HEATR5B, USP8, GATA6-AS1, ENSG00000233514, STN1, ENSG00000242915, CYP3A51P, BAG3, MIR7975, ZCCHC17, CCND2, ENSG00000231531, N4BP2, ENSG00000271109, LINC01153, AL356414.1, POC1A, KPNA6, FOXO4, ACAN, AC009065.7, GCC1, EFCAB10-AS1, BDNF, LOC105369736,
RPL15P17, CDR2-DT, ZFP1, ENSG00000264093, LOC112267969, GANAB, TNFRSF10A-DT, BDNF-AS, AC114814.1, CHIAP1, ENSG00000280154, ENSG00000240219, ENSG00000225099, ENSG00000257622, AL445218.1, BCAT1, ENSG00000167774, OR7E36P, JAK2, ZNF519, GLYR1, ENSG00000259433, CAMKK1, SCAANT1, AC011473.1,
RAB37, LINC00327, TARM1, TOR1B, SCARA5, MTND1P34, MIR4531, LTAP1, CEP78, AMN, ENSG00000233806, PPEF1, RIPK2, LEPROT, RN7SL442P, RNU6-1005P, RBM47, LIG1, ENSG00000256953, ANKRD55-AS1, RN7SL341P, PRDX6-AS1, FCER1G, JAM2, C19orf47,
MIB1, ENSG00000255992, NEU2, ENSG00000267002, ENSG00000239218, AC104457.2, MIR5582, SLC26A11, BBOX1-AS1, AC023300.1, POLRMT, FDPSP9, TVP23C, NUDT12, MIR4681, OST4, MIR432, RBPJ, EFHD1, USP16, TRAPPC6B, ENSG00000282682, BEX3, ENSG00000215198, TECR,
AC104472.1, HPDL, ENSG00000242440, EFNB3, UPK1B, AC131159.1, AC091544.4, NALF2, ENSG00000228055, LINC00243, ADAMTS7P4, LINC02366, NLRP11, YPEL4, VWA2, DKK4, AC009093.2, RNU6-573P, ENSG00000237888, HADH, AC241644.3, LINC01925, ZSWIM2, ENSG00000254212, TMEM255A,
SAP30BP, TRAF3IP3, ENSG00000226329, RNA5SP532, PLEKHG4B, ENSG00000237923, NALT1, ENSG00000241535, MATN2, ENSG00000251735, DNAJC14, TSHZ2, ITGA9-AS1, LINC01635, ARHGAP22, PSME1, ZNF446, TMEM216, C14orf180, ENSG00000270960, ENSG00000275161, ENSG00000248909, NOL3, COTL1, ENSG00000256464,
CD300C, LOC105372480, RBMS3-AS3, LINC01444, NEDD9, RNU6-739P, LINC01490, PLAAT1, ENSG00000214659, MAP4K3-DT, LOC105371956, AC124067.4, AC108727.1, OXR1, MIR4524B, AFF1, TMEM187, RN7SL108P, CHAMP1, PPARG, TMTC4, AL392083.1, AC114803.1, LINC01087, DDTL,
Z98941.1, ENSG00000265401, FOCAD, MEF2C-AS1, ENSG00000240416, THAP9-AS1, ENSG00000240995, KRT18P4, BPTF, ENSG00000234356, RAD52, POLG, PEMT, S100B, KCNA3, AL031275.1, AL109811.2, POU1F1, RPLP0P7, LINC01562, RPS12P15, OR10A3, ADAM29, ENSG00000234688, ABCA3,
TRAV41, LOC100419318, ENSG00000232121, ENSG00000188985, CS, AL359382.1, CPXCR1, RNU6-628P, VPS13D, ENSG00000249359, MAFA, CCDC92, TNRC6C, RPL26P5, AC105105.2, KSR2, PRAG1, AL137076.1, CWF19L1, PTMS, RNA5SP85, ADAM20P1, XKR7, NHEG1, AC073288.2,
AC091564.5, RN7SL812P, RARRES2P6, ENSG00000280277, AL353593.1, ENSG00000256237, ADAMTS16-DT, TXNDC9, NEAT1, ARAP1, ACVR1, ENSG00000242613, PNMA2, B3GNT8, LYRM4-AS1, ENSG00000275414, NSG1, MPO, CWC25, ENSG00000281162, SLC25A2, PCDHB13, RNU6-794P, OSBPL9, AC008738.5,
CSKMT, DUOXA2, PRUNE1, LINC01954, AP5B1, ENSG00000258012, AC078776.1, IGLV9-49, ZNF700, TRAV8-4, SPINK5, SMIM15P2, AC013731.1, AL353152.1, LOC100418723, ZNF471, ENSG00000277206, MT-TY, ZNF516, ZC3H12D, LINC01780, JPT1, EDNRA, TEX30, SLC30A3,
SUGP2, RBM42, CORO7-PAM16, RNU6-1251P, LMTK3, LRG1, ENSG00000278986, ENSG00000267322, ENSG00000259374, TMED5, ENSG00000250243, NDRG2, FKBP4P6, WDR75, ENSG00000259232, ADRA1D, TTLL8, ENSG00000274430, RNU6-1231P, AC025283.2, AC108482.1, STXBP3, ENSG00000250939, KRT81, TBC1D1,
TTC32, AC105398.1, PTDSS2, ENSG00000176124, ENSG00000227573, ENSG00000231741, ENSG00000279886, PGAP2, LCTL, ENSG00000229299, LINC01800, ST3GAL3, ENSG00000249245, KRABD4, ENSG00000105793, LINC01581, TTI1, LOC100652758, IGHV1-18, RNF14P3, LINC02800, ENSG00000267063, PRXL2A, SAXO4, CEP97,
DYNC1I1, AGXT2, PTGIR, SCNN1B, ABCF3, MBD3L1, ENSG00000197099, ENSG00000235818, FSD2, ENSG00000224080, KRT19P3, RFX6, ENSG00000237987, CCNC, PLPP7, CLTA, AMFR, RN7SL40P, RFC2, C10orf53, SMPD4BP, PDZRN4, LINC00261, TMEM92, SLC18A1,
RFX5, APOBEC3C, ACVR2A, PDS5A, AC006967.2, ENSG00000177776, AL445685.1, RNU6-300P, ESD, IL10, AREL1, ENSG00000215237, PSAT1, ZNF264, ST8SIA5, AL161785.3, NEFM, SERPINC1, KMT5C, RAB15, RTCB, AMBRA1, MTHFD1L, FABP5P5, POLG-DT,
ENSG00000223375, LOC100419806, ZNF621, HMGN2, SCN7A, AC011603.3, LINC00877, ENSG00000227776, MIR4300HG, ENSG00000281282, LNCROPM, WDR70P1, AL356441.1, RN7SL591P, RN7SL817P, HTR7P1, ACTR8, SLCO2B1, RPL36AP48, ENPP7P7, MRPL51, LOC100128833, AC011595.2, ACER3, KRT18P9,
RNU7-53P, GREB1L, STMND1, CHML, WDR17, JHY, RN7SL38P, ENSG00000269303, ENSG00000205018, LINC01611, RPS6P17, LINC01169, H2AC4, MTURN, PTPRH, EFCAB10, AL031274.1, ENSG00000268889, CCDC184, AP000894.3, LINC03053, ENSG00000237854, PXT1, HIST2H2AA3, SNORD114-21,
ENSG00000276678, COQ2, RPS12P17, GLI1, ITGB5, LINC01264, ENSG00000267173, UNC5C, CLDN3, ENSG00000280014, ENSG00000283143, SNAP47, PIN1-DT, RANBP9, PKP3, AC025566.1, ENSG00000227330, ATP5MF-PTCD1, LOC317727, IGKV1D-17, C8B, ENSG00000277056, RPL7, AL136982.2, YIPF3,
MUC19, SGCE, LOC101927825, ZYX, RFPL3, ENSG00000234104, ENSG00000259370, MIR335, SELE, PLTP, FAM131B, MYCL-AS1, CRX, ELF3, ENSG00000283155, MAP9, TADA2A, RNU6-188P, ENSG00000238132, ASB16, PHKG1, ITGB2-AS1, ADPRH, ING4, WDR49,
ENSG00000227160, FCRLB, KRT18P54, ABCA4, PTK2B, TPD52L1, ASIC2, A1BG-AS1, RNU6-1112P, LINC02453, SMIM10L2A, EFCAB14-AS1, MDM2, PIP4K2C, IGFBP4, AP001922.6, GFAP, VANGL1, RNU5E-6P, ADAM5, ENSG00000220643, PBX4, ENSG00000224611, ENSG00000280247, EIF1B,
ENSG00000232555, LOC124900352, CCDC15, MRPL21, C1orf174, RFX7, MARK2P19, AC091564.3, KARS1, CCNL1, ENSG00000221031, ENSG00000224944, CWC27, DNAJB1P2, ENSG00000249237, SIDT2, ST20, ENSG00000257582, SV2C, ENSG00000224463, ENSG00000185641, SLCO4A1, NIPBL, KRT8P44, AL033504.1,
ENSG00000253072, PPM1B, FILNC1, STUB1-DT, ENSG00000277831, AC087752.4, NSMCE4A, LINC01946, NME5, AC015878.2, CALML3, FAM171A1, RNU6-428P, TMEM123, RFX5-AS1, ATPSCKMT, AC007686.2, FSCN3, EPPK1, SLC20A2, RNU6-694P, TAF9B, MNX1-AS2, RMDN3, LOC100130612,
GBP1P1, NT5DC2, PRELID3B, ATP1A3, BLTP3B-DT, AL132642.1, ENSG00000260159, BLOC1S5-TXNDC5, MIR429, ENSG00000278819, AC005828.5, ENSG00000249357, ACOT7, SH3GLB1, HPSE2, PTRHD1, TRBV7-9, ZNF606-AS1, AL807752.2, AC009269.5, ENSG00000181135, IGLV1-44, ENSG00000248528, GNAO1, NCAPG,
EPHB4, AL121820.2, ENSG00000250332, MTPAP, ENSG00000281937, MOK, ENSG00000253760, OVCA2, IKBKE, ENSG00000235871, RNA5SP512, LOC124902453, AL355870.1, ADGRE2, ENSG00000244556, ZNF687-AS1, ZNF778, ENSG00000260923, PALB2, ENSG00000224157, CKAP2, RGL1, CFAP126, ENSG00000269388, HIGD2A,
ENSG00000258734, AC079384.1, AL512303.1, PBX1, R3HDM1, RFX2-AS1, MRPL45, ENSG00000234108, ENSG00000233684, PNLDC1, USP34-DT, PLEKHG1, RNF215, ZNF442, ENSG00000272476, ASMER1, ENSG00000228770, EBPL, GJA3, ENSG00000277496, PLCB2, RN7SKP114, MOSPD1, SNX13, TTC39A-AS1,
ENSG00000239435, C12orf76, ZFP62, TONSL, ENSG00000276569, HIVEP1, MORC4, AC079031.1, AC005779.2, ENSG00000273876, TUSC3, FBXL3, KRT37, RPL21P50, ENSG00000227709, PTPRE, ENSG00000283138, ENSG00000253481, MIR370, ENSG00000276490, ENSG00000181977, SLC6A15, ENSG00000228175, ST14, LINC02275,
AL591222.1, SERPINE3, SACK1F, MIR592, AL031118.1, ENSG00000259522, ENSG00000249834, AL161668.4, OCIAD2, ZNF813, CAP1P2, VKORC1, LOC100287290, PLLP, LINC00240, MRM3P1, ENSG00000266969, AC002128.1, RNF125, VTI1B, MYOCOS, PAFAH1B2, PODNL1, ENSG00000279631, AC007327.2,
S100A7A, ENSG00000230418, RRAGC-DT, ARRDC1-AS1, MIR3923, MAP3K14, ENSG00000227203, ENSG00000214330, KCNK7, ENSG00000228288, CARTPT, UXT-AS1, AC138230.1, VAC14, BCL11A, CDH4-AS2, PPIAP68, HLCS-AS1, ENSG00000168746, MIR3177, SIRPB1, H4C1, ENSG00000231211, LRRC71, AC092119.3,
ENSG00000267550, CCR5, RABEP2, EFHD2, RSPH1-DT, ATRX, ENSG00000258605, ENSG00000263237, RNA5SP277, ENSG00000176222, ENSG00000264000, DLK2, ENSG00000234177, A1CF, DDX11L2, CNTLN, GLT8D1, POLDIP2, FAM169A, NOTCH3, RN7SL815P, CARMIL3, CLCA3P, DNAAF11P1, DUX4L33,
SHANK2-AS3, TUBAP11, ENSG00000278993, PACRG-AS2, H3P36, RNU6-657P, GFOD2, MIR548H2, LOC101926964, CHST10, FOXK1, VN1R106P, ENSG00000248444, FOXD3-AS1, AC078909.1, VINAC1P, TRIM11, ENSG00000257355, SLC9B2, SLC25A16, RNF121, ENSG00000249129, CDPF1, AC091027.2, TUBGCP4,
TECPR2, RPS29P10, CHKA, AC023794.6, PRR15L, AC116312.1, MIR8052, NKIRAS1, FCER1A, MIR3138, RAB28, ENSG00000225580, ENSG00000204253, STIMATE, CNOT11, RNU6-957P, ENSG00000283619, LGALSL, AL139142.1, RBBP7, PSAP, ENSG00000241879, STK32C, IGHVIII-82, RNA5SP150,
PSD3-AS1, RN7SL297P, ENSG00000258380, ANGEL1, ANTKMT, LOC100421658, MC4R, DNAJB6P4, SDR42E1P5, SH3PXD2A, CCDC138, ENSG00000214880, TET3, CHI3L1, AC108868.2, RPL23AP77, ENSG00000219682, ENSG00000279586, DLG1-AS1, AC027279.2, CHMP1A, KLF2P2, ANKRD45, NPM1P23, TMEM210,
ADIPOQ-AS1, ENSG00000279805, BRSK2, EHMT2-AS1, RN7SL236P, C11orf68, ENSG00000277119, AC010973.2, ENSG00000260650, LZTS3, ENSG00000234062, Vault, AC104389.2, ENSG00000238268, ABCB4, NT5DC1, DENND5B, IL40, EPHA10, ENSG00000234896, LINC03210, ENSG00000279901, TMEM186, AL136172.1, ANO1,
ENSG00000231169, AC108751.4, FGD1, RNA5SP243, ENSG00000222589, TCTA, RNA5SP90, RN7SL441P, PPAN, NAPRT, ENSG00000255308, PPP1R8, RNU6-1110P, LOC100420186, AC006449.1, C17orf100, ENSG00000266282, FCRL3-AS1, KIAA1191P1, ENSG00000278039, RN7SKP260, MOGAT2, SPP2, GPR75, RPL37P12,
AC062004.1, MIMS1, ENSG00000259192, SRSF6, RN7SL452P, GET4, AC005014.2, HNRNPA1P23, ENSG00000264431, ENSG00000279368, CMKLR2, OR13C8, PNMA8C, ENSG00000260909, MMP10, PPM1N, METAP1D, AC018521.4, AC104667.1, ENSG00000231005, TBC1D8-AS1, ENSG00000222604, EAPP, SMASR, CUL2,
LIPC-AS1, TRAF5, ZNF143-AS1, AC087623.2, SH3RF1, PIGQ, ATP5PDP3, H4C7, AKIRIN2, RPH3AL, RPL17-C18orf32, ENSG00000182625, CSPG5, LOC124906194, NFIX, PRSS16, RPS2P48, AL606491.1, AC093865.1, FGL1, ZNF648, TSEN15, AC018926.3, AP001025.1, CCDC171,
ENSG00000231822, AC074327.1, FOXJ2, AL049594.1, RN7SKP232, SCAF11, LINC02120, FAM87B, LINC02243, LZTS2, ENSG00000250986, UBE2R2, ENSG00000259205, TMEM14A, ASAP3, CT83, RN7SKP259, MIR548C, ENSG00000259677, OR7E94P, ENSG00000251159, KHDRBS2, PAXBP1, CCR9, SLC41A3,
AKR1D1, HNRNPA1P49, TFCP2L1, LOC124904544, ENSG00000260156, CPT1A, PTPN6, NAGPA-AS1, ENSG00000279925, PTPN13, PIGS, UNC119, AP001599.1, PTRH1, MYO3B-AS1, ADGRG7, OR1L8, KCNH8, PDS5B, AC005614.1, NRL, CDK16, DEPDC5, AL392046.1, PLAA,
SNAP29, ENSG00000276892, RBM4, ENSG00000230914, NPHS2, SYT5, ENSG00000248652, CLVS2, MIR1538, RAB39B, MIR4449, NANOGP8, ENSG00000265883, B9D1, DONSON, ENSG00000264659, ENSG00000275515, AC079226.2, ENSG00000276210, PRICKLE1, PRPF40A, DNAJA4-DT, AL049871.1, DDX3P2, ENSG00000266604,
AC008877.1, PFDN4P1, QRSL1P1, ENSG00000254706, FBXO38, NUDT6, UBLCP1, MZT2B, RN7SL546P, ALDH1A2, CD86, NIF3L1, ENSG00000259088, PLGRKT, RNU6-586P, ZNF346, SIPA1L2, FZR1, PAIP1, MIR6853, AC005726.1, ENSG00000279498, RTTN, VWA5B1, EBF1,
B3GALNT2, BTBD19, ENSG00000237279, ENSG00000280104, GPC6, TRAV25, BPNT2, LDLRAD4, SPRYD7P1, C20orf144, VN2R10P, AC040169.3, SPECC1-DT, SLC10A4, UBE2U, ZNF160, GPR37L1, ARF4, GORASP2, ENSG00000230092, ENSG00000223897, BTG1, AC008906.2, ENSG00000243287, MARCO,
CSPG4BP
